Disease: Testicular Injury
Species: Homo sapiens
Database: Rat Genome Database disease ontology annotations
Description: Damage inflicted on a testicle as the direct or indirect result of an external force or agent.
Identifier: DOID:9006411
Synonyms: testicular injuries; testis injuries; testis injury
Parent terms: is a testicular disease; is a Wounds and Injuries
Evidence codes: IEP expression pattern; ISO sequence orthology

Genes annotated directly (6):
- CYP2E1 (cytochrome P450 family 2 subfamily E member 1): treatment, ISO PMID:27130490
- FAS (Fas cell surface death receptor): IEP PMID:9112408
- FTO (FTO alpha-ketoglutarate dependent dioxygenase): ISO PMID:31923814
- G6PD (glucose-6-phosphate dehydrogenase): treatment, ISO PMID:25446862
- GSR (glutathione-disulfide reductase): treatment, ISO PMID:25446862
- IREB2 (iron responsive element binding protein 2): treatment, ISO PMID:39565397
